Organism: Gallus gallus
Source: miEAA, miRBase Seed family mature

microRNAs (1):
- gga-miR-6691-5p

microRNA set: UGCAUGA
